# Neurofibromatosis

Organism: Homo sapiens
Source: Enrichr library Rare Diseases AutoRIF Gene Lists
Set type: genes associated with a disease
Resource: https://amp.pharm.mssm.edu/geneshot/

Genes (100):
ALK, APC, ARC, BAD, BAP1, BCR, BRAF, BRCA1, BRCA2, C2, C3, C5, C7, CBL, CD34, CD44, CD68, CDC42, CDK4, CDKN2A, CDKN2B, COIL, DCAF1, EGF, EGFR,
ERBB2, ERBB3, FAP, FGF2, GAN, GEM, GFAP, GNAS, HGF, HIF1A, HP, HRAS, IDH1, ITCH, KIT, KRAS, LATS2, LZTR1, MAL, MARCO, MDM2, MEN1, MGMT, MKI67, MLH1,
MSC, MSH2, MSH6, MTOR, MYC, NF1, NF2, NRAS, NSF, PAK1, PDGFRA, PDGFRB, PGD, PGLS, PI3, PIK3CA, PMS2, POLE, PTEN, PTK2, PTPN11, RAC1, RB1, REN, RET,
RHO, SDHA, SDHAF2, SDHB, SDHC, SDHD, SMARCB1, SMARCE1, SOX10, SPRED1, SRC, SRI, STAT3, STS, SUZ12, TERT, TMEM127, TP53, TSC1, TSC2, UBC, VEGFA, VHL, VIP, YAP1
